cyclic pyranopterin monophosphate synthase activity
Arabidopsis thaliana, Gene Ontology annotations

Catalysis of the reaction: (8S)-3',8-cyclo-7,8-dihydroguanosine 5'-triphosphate = cyclic pyranopterin phosphate + diphosphate.

Identifier: GO:0061799
Parent terms: is a phosphorus-oxygen lyase activity
Aspect: molecular function
Evidence codes: IBA biological aspect of ancestor; IEA electronic annotation

Genes annotated directly (2):
- CNX2 (cofactor of nitrate reductase and xanthine dehydrogenase 2): enables, IBA
- CNX3 (cofactor of nitrate reductase and xanthine dehydrogenase 3): enables, IEA
